Organism: Canis lupus familiaris
Source: Gene Ontology annotations
Aspect: biological process
Evidence codes: IEA electronic annotation

Genes annotated directly (2):
- ERCC4 (ERCC excision repair 4, endonuclease catalytic subunit): involved in, IEA
- XRCC1 (X-ray repair cross complementing 1): involved in, IEA

GO term: telomeric DNA-containing double minutes formation
A telomere maintenance process that results in the formation of small fragments of circular extrachromosomal DNA elements which contain telomeric DNA. It is speculated that telomeric DNA-containing double minutes are formed through a recombination event between the telomere and chromosome-internal TTAGGG-like sequences. Telomeric DNA-containing double minutes appear as two closely positioned dots in metaphase.
Identifier: GO:0061819
Synonyms: TDMs formation
Parent terms: is a telomere maintenance via recombination
